hsa-miR-181c-5p
Homo sapiens, DIANA-TarBase v9

Targets supported by Chimeric fragments (10):
DCUN1D1, HOXA9, TNRC6A, TSPAN3, ZCCHC9, PPP1R12A, CERS2, DSN1, ZNF573, AATF

Targets supported by Chimeric fragments, HITS-CLIP (10):
- ZNF146 (zinc finger protein 146)
- KPNA4 (karyopherin subunit alpha 4)
- ZNF260 (zinc finger protein 260)
- ZFP37 (ZFP37 zinc finger protein)
- ATP8B2 (ATPase phospholipid transporting 8B2)
- ZNF606 (zinc finger protein 606)
- VEGFA (vascular endothelial growth factor A)
- NCKAP1 (NCK associated protein 1)
- FOXK1 (forkhead box K1)
- ZNF780A (zinc finger protein 780A)

Targets supported by Chimeric fragments, HITS-CLIP, PAR-CLIP (7):
EYA3, ZNF180, LGALSL, ZNF268, SSX2IP, ZNF12, SCD

Targets supported by Chimeric fragments, PAR-CLIP (3):
FZD6 PANK3 ZNF44

Targets supported by HITS-CLIP (1427):
A2M, AARSD1, AASDHPPT, ABCA2, ABHD10, ABHD18, ABI1, ABI2, ABTB2, AC104389.5, ACACA, ACACB, ACAP2, ACLY, ACVR1B, ACVR1C, ADAM11, ADAMTS1, ADAMTS5, ADAMTS9, ADAMTSL1, ADAR, ADARB1, ADCY3, ADCY9,
ADD1, ADD3, ADGRL3, ADH5, ADM, ADO, AFF4, AFG3L2, AGFG1, AGO4, AGPAT1, AGPAT5, AGTRAP, AHCTF1, AHCYL2, AIFM1, AIMP1, AK3, AKAP11, AKAP6, AKIRIN1, AKIRIN2, AKR7A3, ALCAM, ALG13,
ALG8, AMBRA1, AMFR, AMOTL1, ANK3, ANKFY1, ANKRD10, ANKRD12, ANO4, ANP32A, AP1G1, AP3D1, APC, APEX1, APOA1, APP, APPL2, AR, ARAP2, ARF4, ARFGEF1, ARFGEF2, ARFGEF3, ARFRP1, ARHGAP11A,
ARHGAP11A-SCG5, ARHGAP11B, ARHGAP17, ARHGAP21, ARHGAP39, ARHGAP42, ARHGEF11, ARHGEF17, ARID1B, ARID4B, ARIH1, ARL13B, ARL2BP, ARL5B, ARMC10, ARMCX3, ARPC1A, ARRB2, ARRDC3, ARSB, ASH1L, ASXL2, ATE1, ATF2, ATF4,
ATF6, ATG4D, ATG7, ATL3, ATN1, ATP1B2, ATP2B1, ATP2B2, ATP2B4, ATP5PO, ATP6AP2, ATP6V1C1, ATP6V1G2-DDX39B, ATP9B, ATRN, ATXN1, ATXN7, BAG4, BAZ2A, BAZ2B, BCAS2, BCL11B, BCLAF1, BCOR, BDP1,
BECN1, BEND3, BHLHE40, BHLHE41, BICD2, BIRC6, BMPR2, BRAP, BRCA2, BRD7, BRF2, BTAF1, BTBD8, BUB3, C2CD5, C5orf15, C5orf24, C6orf62, CACHD1, CACNA1B, CACNA2D1, CACUL1, CALM1, CALM3, CALU,
CAMKK1, CAMKV, CAP1, CAPRIN2, CAPZA1, CARF, CARM1, CASD1, CASTOR1, CASTOR2, CBFA2T3, CBR4, CBX5, CC2D1A, CC2D2A, CCAR1, CCDC117, CCDC47, CCDC6, CCDC92, CCN2, CCNE1, CCNG1, CCNJ, CCNY,
CCP110, CCSER2, CCT4, CCT7, CDC27, CDCA4, CDCP1, CDH11, CDH22, CDK12, CDK5R1, CDK5RAP1, CDKN3, CDON, CEACAM6, CEBPZOS, CECR2, CENPF, CEP72, CEP89, CEP97, CERCAM, CERT1, CETN2, CFAP20,
CFH, CHD2, CHD7, CHL1, CHUK, CIC, CIRBP, CISH, CLASP1, CLASP2, CLCC1, CLOCK, CLPTM1L, CMYA5, CNBP, CNKSR2, CNN3, CNOT2, CNOT6, CNP, CNST, CNTN1, CNTN4, CNTNAP1, COIL,
COL15A1, COL16A1, COL25A1, COL4A1, COPB2, COPRS, CORO2B, CPD, CPNE3, CPOX, CRB1, CREB3, CRIM1, CSNK1A1, CSNK1D, CSNK1G3, CSNK2B, CSPG5, CSRNP2, CSRNP3, CTC1, CTDSP2, CTDSPL2, CTIF, CTNND2,
CTSD, CUL2, CUL3, CUL5, CWF19L2, CYLD, CYP20A1, CYP26B1, DAAM1, DAPK1, DBF4, DBNDD2, DBT, DCAF1, DCAF16, DCAF5, DCAF8, DCLK1, DCN, DCP1A, DCP1B, DCTN5, DCXR, DDHD2, DDX18,
DDX39A, DDX39B, DDX5, DDX6, DEK, DENND1A, DENND4A, DENND5A, DEPTOR, DERL1, DGCR2, DGKB, DHX15, DHX29, DHX8, DIDO1, DIP2B, DIXDC1, DLC1, DLD, DLG5, DLGAP2, DMXL1, DMXL2, DNAJA4,
DNAJB14, DNAJC16, DNAJC21, DNAJC27, DNAJC5, DNAJC6, DNER, DNM1L, DOCK3, DOCK4, DOCK8, DPAGT1, DPH2, DPP8, DPY19L4, DROSHA, DSEL, DVL3, DYRK2, DYSF, ECI1, ECPAS, EFEMP1, EFEMP2, EFHC1,
EFR3A, EID1, EIF2S1, EIF2S3B, EIF4G2, EIF5, EIF5A2, ELMO1, ELOVL1, EMG1, ENAH, ENO1, ENSG00000196826, ENSG00000248751, ENSG00000249209, ENSG00000257390, ENSG00000258653, ENSG00000258790, ENSG00000260342, ENSG00000263020, ENSG00000267261, ENSG00000267561, ENSG00000267618, ENSG00000269590, ENSG00000271741,
ENSG00000273088, ENSG00000282034, ENSG00000283228, ENSG00000283761, ENSG00000285130, ENSG00000285238, ENSG00000285253, ENSG00000285589, ENSG00000285839, ENSG00000285854, ENSG00000285942, ENSG00000285982, ENSG00000286239, ENSG00000288640, ENSG00000288721, ENSG00000289685, ENSG00000289695, ENSG00000289697, ENSG00000289720, ENSG00000290146, ENSG00000290183, ENSG00000290315, EOGT, EP300, EPB41L3,
EPC2, EPHA6, EPPK1, ERG28, ERGIC1, ERLIN2, ERMN, ERO1B, ESR1, ESRRG, ESYT1, ETF1, ETS1, ETS2, EXOC1, EXOC5, EZH2, FAF1, FAM107B, FAM111A, FAM114A1, FAM120A, FAM120AOS, FAM120B, FAM120C,
FAM135A, FAM13B, FAM171A2, FAM177A1, FAM222B, FAM241A, FAM91A1, FANCA, FAT3, FBLN1, FBN2, FBXL14, FBXO41, FBXO43, FBXO46, FBXO7, FERMT2, FGD4, FIP1L1, FKTN, FLT1, FMNL2, FNBP4, FNDC3A, FNIP1,
FOXJ3, FOXP1, FRA10AC1, FRMD6, FRYL, FSD1L, FUBP1, FUNDC1, FUT1, G2E3, GAB2, GABARAPL2, GABRA1, GABRG2, GALNT13, GALNT16, GALNT4, GAS7, GATAD1, GATD1, GCC2, GCN1, GCOM1, GDI1, GEMIN7,
GEN1, GFPT1, GGCT, GGNBP2, GGT7, GID4, GIT1, GIT2, GJA5, GLG1, GLRA2, GLS, GNA13, GNAQ, GNAS, GNPDA1, GOLGA1, GOLGA8A, GORASP2, GOT1L1, GPBP1, GPD2, GPR88, GPX1, GPX8,
GRB10, GREB1, GRIA3, GRID2, GRIK3, GRK2, GRM5, GSK3B, GSPT1, GSTM3, GTF2I, GTF3C1, GTF3C4, GUCY1B1, GYS1, H2AJ, H4C11, H4C12, H4C14, H4C15, H4C16, H4C2, H4C6, H4C8, HAUS6,
HCN1, HCN2, HDHD5, HEATR5A, HEATR5B, HEATR6, HECA, HECTD4, HELQ, HERC1, HERC2, HERPUD1, HIP1R, HIPK1, HIPK3, HLF, HLTF, HMCES, HMCN1, HMGA2, HNRNPF, HNRNPH2, HNRNPM, HOMER1, HOXA11,
HPS3, HRH2, HS2ST1, HSD17B7, HSDL2, HSPA1L, HSPA2, HSPB1, HSPH1, HYCC2, IBTK, IDE, IFI44L, IFRD1, IFT140, IKZF5, IL6ST, ILF3, INCENP, INO80, INTS2, INTS3, IP6K1, IPO5, IPO8,
IPPK, IQGAP1, IREB2, IRF2BPL, IRS1, ITCH, ITFG1, ITGA2, ITGA7, ITGB1BP2, ITPR1, IVNS1ABP, JADE1, JAG1, JAK1, JAK2, JARID2, JPT2, KALRN, KAT6A, KAT6B, KAT7, KATNAL1, KATNBL1, KBTBD12,
KCNB2, KCNC2, KCNH3, KCNIP4, KCNJ3, KCNQ5, KCNT1, KCTD11, KCTD12, KCTD3, KDM2B, KDM3A, KIAA1191, KIAA1549L, KIAA2013, KIDINS220, KIF23, KIF24, KIF3B, KIF5C, KIFAP3, KIT, KLF10, KLF15, KLF7,
KLHL1, KLHL11, KLHL2, KLHL22, KLHL42, KLHL5, KNL1, KNTC1, KPNA6, KRT10, KSR1, KTN1, LAMC1, LAMP2, LAMTOR4, LATS1, LBR, LCMT1, LEMD3, LETM1, LIF, LIN54, LIN7C, LIPT1, LMBRD2,
LNPK, LNX1, LOC128031832, LOC128031833, LONRF1, LONRF2, LOX, LOXL2, LPCAT2, LRP1, LRP12, LRP1B, LRP2, LRP8, LRPAP1, LRPPRC, LRRC41, LRRK2, LRRN1, LSAMP, LSS, LTAP1, MACROH2A1, MADD, MAF1,
MAGED1, MAGED2, MAGI1, MAMDC2, MAN2A1, MAP1A, MAP2K1, MAP2K4, MAP2K5, MAP2K7, MAP3K2, MAP3K5, MAP3K8, MAP4K4, MAP7D1, MAPK10, MAPK1IP1L, MAPK8, MAPT, MARCHF5, MARCKSL1, MARK1, MASTL, MBD5, MBOAT2,
MCPH1, MDC1, ME2, MED12L, MED14, MED25, MEF2A, MEST, METTL1, METTL25, METTL5, MFF, MFSD6, MGAT2, MIGA1, MINDY2, MIS18BP1, MKNK2, MLLT10, MLLT6, MLST8, MME, MNAT1, MOAP1, MORN4,
MOSPD1, MPDZ, MPHOSPH8, MPPED1, MRPL10, MRPS34, MSI1, MSI2, MSL2, MTCL2, MTG1, MTMR10, MTMR9, MTREX, MTSS1, MTURN, MYBL1, MYC, MYCBP2, MYO1C, MYO1E, MYO9A, MYOM1, MYZAP, NAA15,
NAA25, NAA30, NAA50, NAB1, NACC2, NARS1, NAT10, NAV3, NBEA, NBEAL1, NBPF12, NCAM2, NCAPD3, NCOA1, NCOA3, NDST1, NDUFB4, NDUFS1, NDUFV2, NEB, NEDD4, NEFH, NEGR1, NEK6, NEK9,
NELFA, NELL1, NELL2, NEMP1, NEXMIF, NFATC3, NFE2L1, NFX1, NFYC, NGLY1, NHLRC2, NIPAL4, NIPSNAP2, NKRF, NLGN4Y, NOAZFP, NOL4L, NOL8, NOL9, NOLC1, NOMO2, NOMO3, NOTCH1, NPAT, NPEPL1,
NPEPPS, NR2C2, NR3C2, NRARP, NRCAM, NRG2, NRXN1, NSG1, NT5C3A, NTM, NTRK3, NTSR2, NUP133, NUP153, NUP88, ODF2, OGDH, OGFOD2, OGT, ORC6, ORM2, ORMDL1, ORMDL3, OSBPL6, OSMR,
P3H1, PABIR2, PAFAH1B1, PAFAH1B2, PAK3, PALLD, PAM, PANX1, PAPOLG, PARG, PATZ1, PAWR, PBX3, PCBD1, PCDH12, PCDH17, PCDH7, PCDH9, PCDHB12, PCDHGA1, PCDHGA10, PCDHGA11, PCDHGA2, PCDHGA3, PCDHGA4,
PCDHGA5, PCDHGA6, PCDHGA7, PCDHGA8, PCDHGA9, PCDHGB1, PCDHGB2, PCDHGB3, PCDHGB4, PCDHGB5, PCDHGB6, PCDHGB7, PCDHGC3, PCDHGC4, PCDHGC5, PCF11, PCGF2, PCNP, PCNX1, PCNX3, PCSK2, PCYOX1, PDAP1, PDCD4, PDCD6IP,
PDE10A, PDGFC, PDIA6, PDK4, PDLIM5, PDPK1, PEAK1, PELI1, PET117, PEX11B, PEX5L, PFKM, PGBD1, PHACTR1, PHACTR4, PHAF1, PHF12, PHF14, PHF20L1, PHTF2, PIAS1, PIAS3, PICALM, PIK3CB, PIK3R1,
PIK3R3, PIP4K2B, PITPNB, PITPNM2, PJA1, PJA2, PKP2, PLEKHA1, PLEKHG5, PLXNC1, PLXND1, PMPCA, PMS1, PNN, PNPLA6, PNPT1, PNRC2, POFUT1, POGK, POLA1, POLE, POLG2, POLR2C, POLR2D, POLR2M,
POU2F1, POU3F4, PPA1, PPFIA1, PPM1A, PPP1CB, PPP2R2C, PPP2R3A, PPP3CA, PPP4R1, PPP4R3A, PPP6C, PPP6R3, PRDM10, PRDM15, PRDM4, PRDX3, PRDX5, PRKAG2, PRKCB, PRKCD, PRKCI, PRKRA, PRLR, PRORP,
PROX1, PRPS1, PRPS2, PRR14L, PRRC2B, PRRT1, PRSS3, PRTG, PSD3, PSEN1, PSG2, PSMA7, PSMC2, PSMC3, PSMD1, PSMD4, PTBP2, PTCD3, PTGES3L-AARSD1, PTGFRN, PTK2B, PTPA, PTPRD, PTPRF, PTPRM,
PTPRO, PTPRR, PURA, QKI, QSOX2, RAB11FIP2, RAB12, RAB3A, RAB3C, RAB3GAP1, RAB3IP, RAB8B, RABGAP1, RABGGTB, RAD23B, RAD54B, RAI14, RALA, RALBP1, RALGAPA2, RALGAPB, RANBP3, RANBP9, RAP2A, RARS1,
RB1CC1, RBBP4, RBIS, RBM25, RC3H1, RDH10, REEP4, RELN, REPIN1, REPS2, RFFL, RFX3, RFX7, RFXAP, RGL2, RGMA, RGMB, RHOBTB1, RIC8A, RIF1, RIMOC1, RIMS2, RIPK1, RLIM, RNASEH2B,
RNF152, RNF169, RNF213, RNF214, RNF217, RNF5, RNF8, ROCK1, ROR1, RPN2, RPP25L, RPP40, RPRD1A, RPRD2, RPS15A, RPS6KA3, RPS6KA4, RPS6KA6, RPS6KB1, RRP1B, RRP8, RSBN1L, RSPRY1, RTF1, RUFY3,
RUNDC3B, RUNX1T1, RYR2, SACM1L, SALL4, SAMD4A, SAMHD1, SARNP, SAXO6, SAYSD1, SCAF11, SCG3, SCG5, SCN2A, SCN3A, SCN8A, SCOC, SCP2, SDK2, SEC14L1, SEC22A, SEC23A, SEC23B, SEC24C, SEC24D,
SEC31A, SELENOK, SEMA3D, SEMA4A, SEMA4G, SEMA6D, SEPTIN11, SESN3, SETD2, SETD3, SEZ6L, SF3B4, SFT2D2, SGCB, SGK1, SH3GL2, SH3GLB1, SHANK2, SHISAL1, SHOC2, SHPRH, SIPA1L1, SIPA1L2, SIX2, SLC12A2,
SLC16A14, SLC16A7, SLC19A2, SLC25A1, SLC25A24, SLC25A25, SLC25A36, SLC25A37, SLC25A38, SLC35A5, SLC35F5, SLC4A7, SLC6A17, SLC6A6, SLC71A1, SLC7A14, SLC7A2, SLC7A5, SLC8A1, SLC9A3, SLC9A6, SLC9B2, SLC9D1, SLIT1, SLIT2,
SLK, SMAD2, SMARCA4, SMARCD1, SMC3, SMC4, SMIM3, SMN1, SNAI2, SNRNP200, SNRPG, SNX16, SNX17, SNX4, SNX5, SOCS7, SOD1, SORBS1, SORBS2, SORT1, SOX11, SOX5, SOX7, SP3, SPATA2,
SPG11, SPIRE1, SPOCK1, SPPL2A, SPRY4, SPRYD4, SPRYD7, SPTLC1, SPTY2D1, SRCAP, SRP72, SRRM2, SRRT, SRSF11, SRSF5, SS18L1, SSH2, ST13, ST18, ST6GALNAC5, ST8SIA2, STAU1, STC1, STK4, STRBP,
STRN, STX16-NPEPL1, STXBP4, STXBP5, STXBP5L, SUDS3, SUOX, SUPT20H, SUPV3L1, SUSD6, SUZ12, SV2A, SYNE2, SYNGAP1, SYNJ1, SYNPR, SYNRG, SYS1-DBNDD2, SYT1, TAB3, TAF15, TAF5, TAFA2, TANC2, TASOR2,
TAX1BP1, TBC1D14, TBC1D31, TBC1D9, TBK1, TBL1X, TBR1, TC2N, TCEA3, TDP2, TDRD7, TEAD1, TENM1, TENT2, TET2, TFEB, TGFBR1, TGFBR2, THNSL1, THOC1, THOC6, THOC7, THSD4, TIMMDC1, TIMP3,
TIPRL, TLCD4, TMCC3, TMED4, TMEM115, TMEM126A, TMEM131, TMEM14A, TMEM170A, TMEM181, TMEM50B, TMEM59, TMEM59L, TMEM63A, TMEM87A, TMEM87B, TMOD1, TMT1A, TMT1B, TMTC3, TMX2-CTNND1, TMX3, TNKS2, TNPO2, TNR,
TNRC6B, TNS1, TOB1, TP53BP1, TPP1, TPR, TRAK2, TRANK1, TRAPPC14, TRIM3, TRIM37, TRIO, TRIOBP, TRIP12, TSC1, TSPAN14, TSPAN5, TSPOAP1, TTC3, TTLL5, TTN, TUG1, TULP4, TXNDC12, TXNIP,
TXNL1, UBA1, UBA2, UBA6, UBAP1, UBAP2L, UBASH3B, UBE2D1, UBE2N, UBE2Q1, UBE2QL1, UBE3B, UBL3, UBN2, UBQLN4, UBR7, UBTD2, UCHL1, UGCG, UHMK1, UHRF2, UIMC1, UNC5A, URB2, URI1,
USO1, USP1, USP16, USP19, USP24, USP33, USP34, USP42, USP45, USP46, USP47, USP48, USP49, USP6NL, USP7, USP9Y, UTP20, UTRN, VDAC1, VHL, VLDLR, VPS13A, VPS13C, VPS25, VPS50,
VPS53, VTA1, VWF, WASF1, WASF3, WASHC5, WDCP, WDFY2, WDFY3, WDHD1, WDR26, WDR46, WDR47, WDR59, WDR83OS, WNK1, WNT5A, WSB1, WWC1, XPO1, XPO7, XYLT1, YIPF4, YTHDC2, YTHDF2,
YTHDF3, YWHAB, YWHAG, ZBED6, ZBTB49, ZBTB7A, ZC2HC1A, ZC3H11A, ZC3H12C, ZC3H6, ZDHHC18, ZFHX2, ZFHX3, ZFP14, ZFP28, ZFP82, ZFR, ZFX, ZFYVE16, ZMIZ1, ZMYM2, ZMYM4, ZMYND11, ZNF114, ZNF136,
ZNF138, ZNF14, ZNF148, ZNF160, ZNF181, ZNF184, ZNF189, ZNF24, ZNF26, ZNF263, ZNF264, ZNF274, ZNF280B, ZNF280D, ZNF283, ZNF30, ZNF302, ZNF334, ZNF383, ZNF410, ZNF418, ZNF431, ZNF433, ZNF436, ZNF442,
ZNF443, ZNF445, ZNF461, ZNF468, ZNF471, ZNF480, ZNF484, ZNF485, ZNF487, ZNF493, ZNF527, ZNF540, ZNF548, ZNF558, ZNF565, ZNF569, ZNF570, ZNF583, ZNF584, ZNF610, ZNF618, ZNF620, ZNF623, ZNF624, ZNF625-ZNF20,
ZNF644, ZNF652, ZNF654, ZNF66, ZNF667, ZNF670, ZNF674, ZNF680, ZNF697, ZNF699, ZNF704, ZNF711, ZNF736, ZNF75A, ZNF792, ZNF823, ZNF829, ZNF836, ZNF84, ZNF841, ZNF845, ZNF880, ZNF92, ZNRF2, ZSCAN20,
ZSCAN9, ZYG11B

Targets supported by HITS-CLIP, Luciferase Reporter Assay (3):
NLK RAP1B KRAS

Targets supported by HITS-CLIP, Luciferase Reporter Assay, PAR-CLIP, Western Blot (1):
BCL2

Targets supported by HITS-CLIP, PAR-CLIP (388):
ABCC3, ABL2, ACBD6, ACSL4, ACVR2B, ADAM10, ADK, AFTPH, AGO2, AGO3, AHCY, ALDH18A1, ANAPC7, ANKRD50, ANKRD52, AP2B1, ARF6, ARHGAP18, ARHGAP32, ARID3A, ARPC3, ASPH, ASXL1, ATF7IP, ATOSA,
ATP11C, ATP2A2, ATP5F1B, ATP8A1, ATXN7L3, AVL9, BBLN, BCL9L, BLTP2, BRCA1, BRMS1L, BTBD10, BTBD3, CALR, CAMTA2, CAND1, CCNI, CCT5, CD2AP, CDC50A, CDC6, CDH1, CELF1, CELSR2, CHD4,
CHD9, CLINT1, CLIP1, CLSTN1, CLTC, CNOT1, COBL, COL12A1, COPB1, COPS2, CPEB4, CPNE2, CPSF6, CREB1, CREBBP, CREBRF, CSDE1, CSNK1G1, CTDP1, CTDSPL, CTNND1, CYRIB, DCTN1, DDHD1, DDX17,
DICER1, DNAJC7, DNMT1, DNTTIP2, DST, DSTN, DUSP4, DUSP5, DYNC1H1, DYNLL2, E2F5, EDC4, EDEM3, EIF3I, EIF4A2, EIF4A3, EIF4E2, ENSG00000250644, ENTPD6, ENTPD7, ERBIN, ERO1A, ETNK1, EXO1, F3,
FASTKD1, FAT1, FBL, FBN1, FBN3, FBXO11, FBXO33, FEM1B, FH, FIZ1, FKBP1A, FLNA, FN1, FNDC3B, FNIP2, FOS, FSTL1, G3BP1, G3BP2, GANAB, GFM1, GIGYF1, GMCL1, GNAI3, GPATCH2L,
GPX4, GRB2, GREB1L, GSKIP, GUCD1, H4C3, H4C5, HDIP1, HELB, HERC4, HEXIM1, HIC2, HIF1A, HIPK2, HK1, HMBS, HMG20B, HMGB2, HSP90AB1, HSP90B1, HSPA9, HUWE1, IFT52, IGF2BP2, INO80D,
JUP, KAT2A, KCMF1, KCTD10, KDM2A, KDM5B, KHSRP, KIAA1217, KLF3, KLF6, KLHL15, KMT2A, KMT2C, KMT2D, KPNA1, KPNB1, KRTCAP2, L1CAM, LAMB1, LARP1, LARP4, LARS1, LAS1L, LCLAT1, LCORL,
LDLR, LIMCH1, LMO7, LMTK2, LOC128125822, LRP6, LRRC57, LRRC8D, MAP1B, MAP3K10, MAP3K4, MAP4, MARK2, MBD4, MBNL1, MCUR1, MDH1, MEGF9, MET, MICAL3, MIDEAS, MINK1, MRPL3, MRPS5, MSH6,
MTF2, MTHFD1L, MTMR12, MTUS1, MTX3, NACC1, NASP, NEK7, NFAT5, NFATC2IP, NFIX, NPC1, NPTN, NQO1, NR1D2, NR2C1, NR6A1, NRAS, NUDT12, NUFIP2, NUP188, NUP210, OAZ1, OGA, OSBPL3,
OSBPL8, PANK2, PCBP2, PCDHGA12, PEX13, PGRMC2, PHC3, PHF20, PHLDA1, PI4KB, PIEZO1, PIK3CA, PIK3R6, PLEC, PLXNB2, POC1B-GALNT4, POGZ, POLR2B, PPP1CC, PPP2R5E, PPP3CB, PPP4R2, PPT1, PRDM1, PRICKLE2,
PRKDC, PRMT2IP, PRPF8, PRRC2C, PSMD2, PTBP3, PUM1, PURB, QSER1, RAB5A, RACGAP1, RAD50, RBAK, RBBP7, RBM22, RBM47, RESF1, RGS16, RIN2, RLF, RNF145, RNF146, RNF19A, RNF44, RORA,
RPS5, RSF1, SBNO1, SCAF8, SCAMP2, SCARB2, SF3B1, SH2B3, SIN3A, SLAIN2, SLC23A2, SLC25A3, SLC25A4, SLC2A3, SLC35A4, SLC35E1, SLC38A2, SLC39A6, SLC43A2, SLF2, SLITRK1, SMCR8, SMG1, SON, SPEN,
SREBF2, SRGAP3, SRSF7, SSR3, ST8SIA4, STC2, STIM2, STIP1, STK35, STT3A, SYNCRIP, TBL1XR1, TCERG1, TENT4B, THBS1, TM9SF3, TMCC1, TMEM106B, TMEM127, TMEM33, TMEM35B, TMF1, TNFRSF11B, TNIP1, TNPO1,
TNRC6C, TOP2A, TRAK1, TRAPPC3, TRIM2, TSC22D2, TSLIG3A, TTC17, TUFM, TXNRD1, UBA52, UBE2Z, UBE3C, UBP1, UBR4, UBR5, USP30, USP9X, VAT1, VCP, VKORC1L1, WBP2, WEE1, XPO6, XRCC5,
YIPF5, YRDC, YWHAE, ZBTB17, ZBTB35, ZBTB4, ZBTB44, ZC3H18, ZDHHC7, ZFAND6, ZFP36L2, ZFP69, ZIC2, ZKSCAN1, ZNF101, ZNF121, ZNF140, ZNF182, ZNF253, ZNF286A, ZNF292, ZNF331, ZNF41, ZNF426, ZNF462,
ZNF562, ZNF567, ZNF592, ZNF594, ZNF607, ZNF638, ZNF655, ZNF664, ZNF700, ZNF776, ZNF778, ZNF780B, ZNF791

Targets supported by HITS-CLIP, PAR-CLIP, qCLASH (3):
DDIT4, NOTCH2, ZFAND3

Targets supported by HITS-CLIP, qCLASH (2):
CBX4, IRS2

Targets supported by Luciferase Reporter Assay (3):
GATA6, CDX2, NOTCH4

Targets supported by PAR-CLIP (760):
DNAJC3, NCOA5, CEP57, DIAPH1, MCM10, TMED1, NUBP2, TNK2, LUC7L2, PSAP, YWHAQ, ERVK3-1, MED26, TLE5, RPS3, ARF3, SPECC1L, SEPTIN9, TRPM7, IGFBP4, MDM4, DHX38, ZNF814, ANKRD11, EXD3,
RIMS3, SNRNP48, ADGRL1, RNF34, HNRNPU, PSME3, RBMS1, KLC2, CBX6, P4HA1, SUCO, ADAMTS3, GPRIN3, SLC45A2, KLC1, GNAI2, RNF123, SRF, ZMYM3, PDIK1L, DCBLD2, ARHGEF2, ADAM32, HSPA8, CDADC1,
FTH1, TFRC, TOM1L2, MYOF, TMEM9B, AGGF1, CNNM2, ZNF564, NPM3, LTBP4, HLA-C, MARS1, PIP4P1, NUDCD2, FUCA1, IER5L, FPGS, UBE2G1, APAF1, ZNF227, LIN28B, SLC16A6, ZMAT3, ATL2, SQSTM1,
GJA1, CDKN2AIP, NUDT16, AGAP1, DGKZ, ATP1A1, GCNT4, RFC1, NOM1, PPP1R15B, ZNF724, FIGN, MYH14, MIOS, SYNE1, PPP2R1A, CDKN1A, YOD1, ZNF440, SLC44A1, KANK2, AHNAK, SELENON, EIF3D, TBC1D10B,
TBL1Y, RUVBL2, C18orf54, GPC4, RPL5, PARVB, PAK1IP1, ZNF133, NDUFC2, LASP1, IFNAR2, DNMT3A, TMED7-TICAM2, ZNF763, NFIL3, DCP2, RCL1, SETD5, ATAD2B, ZNF350, NDUFA7, SUGP2, ANKLE2, PLCL2, IRF1,
CYB5R3, PREP, EGR1, SNX27, MIER1, ETV6, TMEM63B, NLE1, TENT5A, METTL3, CTTN, POLDIP2, CDKN1B, PNISR, SFXN1, COX7C, ZNF559, CHD3, CHPF, CHMP7, TAOK1, SAFB, FAM171A1, COPS5, MFN2,
SLC41A1, ANP32B, SEMA4B, TMEM179B, MGAT5, S1PR2, ZNF830, RPLP0, PTCH1, MFHAS1, CCAR2, SF3B3, ZFP36L1, RANBP2, CCNK, HNRNPA2B1, ELOVL6, RASSF2, CAD, PLK1, OTUD7B, LCOR, MTOR, ARL8A, ZNF3,
KIF1C, ARFIP2, TMED7, BPNT1, CALCRL, TARS1, EED, TNKS, NOMO1, KIF21A, ZNF529, RAF1, GDI2, RNF11, TGM2, ZNF20, DYNC1LI2, ARID2, COQ8A, TOMM70, DGKE, SLC61A1, TAP2, SFXN3, FBRS,
MEA1, MYH9, DOCK9, ITFG2, ZSCAN16, HSPA4, PPP2CA, MAST2, ADGRB1, RPL4, PRKCSH, MBIP, FURIN, LHX9, VPS4A, CYP4X1, EAF1, DDI2, CASP7, ASPSCR1, PRDX4, VAPA, CCNF, TPCN1, SGPL1,
MITF, OGFR, CT45A9, SIAH1, CALHM5, SMS, GALNT2, ZNF669, PXDN, TMEM41A, MIP, ZBTB43, PDGFB, TSR1, ASIC1, BAHD1, PDLIM2, NUAK2, TMEM64, SARS1, HDGF, NELFB, HGF, ESD, PLK2,
EPHA2, TRIM21, CHPF2, CTSC, ZDHHC12, PDE4B, KIF4B, DAG1, JMJD6, PLAU, HLA-E, EI24, ITPRIPL1, BBOF1, RHEBL1, MECP2, DDX54, ZNF2, PITPNA, KLHL28, CHD8, WDR75, VCPIP1, SCMH1, FBXW5,
ELF1, SAE1, KLHL9, KRT80, TRRAP, RIOX2, TTI1, FOSL2, SMARCAD1, CNOT4, TGIF2, CHMP2B, SLC1A3, ZNF267, EIF3F, INSR, PPP1R15A, KARS1, ZNF142, C2orf69, CDK2, RAB6A, ZFP62, BAZ1B, YTHDC1,
INSIG1, LTN1, CSNK2A2, UBAC2, HNRNPR, UFD1, NVL, BMI1, TOR1AIP2, AMMECR1L, CD44, SDC2, MAPK14, ZNF257, TMBIM6, ZNF717, ENDOD1, SNX3, EML4, AP2A1, RPF2, LSG1, ZNF384, HSPA1B, RETREG2,
VPS37C, TIAM1, TUBB, SRSF8, FLNC, SYPL1, TLN1, GGA2, ZNF827, RBFOX2, ARHGAP5, SLC1A1, PTK7, KIF20A, SECISBP2, CDK6, KBTBD2, JMJD4, RHOB, STMP1, ANAPC15, CLIP4, HIP1, ALDH6A1, SMC1A,
TAF4, WASF2, ERLEC1, MRI1, CLK4, DAD1, ELOC, STK38, PARP4, GLYR1, PKM, MARK3, CORO1C, TRNP1, CDC42BPA, XPO4, ITGB1, ATG9A, LAMA5, LRIG2, CXorf38, SLC7A6OS, SEMA4C, SLC35H1, FZD1,
PEF1, POLR3K, SPATS2L, SLC3A2, ZSCAN22, AKAP12, PRKCA, STRIP1, ZNF473, WDR20, BMP6, E2F7, RNF111, ING5, PCNX2, CTNNA1, YLPM1, GABRG1, TOB2, ITGB4, ABL1, SLC39A14, HLA-B, CTCF, TRIM41,
PSMB5, ZNF687, METAP1, SLAMF7, FASN, ATXN2L, SOWAHA, BRWD1, IFFO2, PABPC4, VEZT, ARF1, PCSK7, PSMA4, FBXW2, PTPRC, DHX30, AKT3, CDS2, TRMT10C, RASSF8, TNRC18, DCAF7, RCOR1, GPR107,
TFIP11, WASHC1, NOP56, DDX10, TIGAR, PFKP, NFYB, POMP, HECTD1, DAZAP2, MZT2B, HIC1, ACVR1, SORBS3, ZNF721, NDRG1, LAMTOR3, ZNF217, DCAKD, ERF, ACBD3, CDK17, STOML2, CXCL1, HMGB3,
GRINA, PTPN14, NOB1, TET3, RBM15, TIPARP, SDAD1, TMEM258, PLOD1, LTV1, HOXB4, AZIN1, PSMA5, ZNF586, ZKSCAN2, FZD7, POLR3C, CTSA, SKP1, UBR1, ZUP1, RPL27A, FAM81B, RPTOR, NCOA2,
BCAM, SAMD9, OR3A1, HDLBP, H3-5, TFPI, TMEM259, SESN1, WDR53, NID1, ZNF544, EREG, SUPT6H, RABEP1, SLC7A11, DNAAF5, ARHGAP12, CCND1, NAP1L1, PGK1, PLPP3, NF1, ENSA, PHF1, ETV3,
ITGAL, ASPHD1, PTAR1, GLE1, ZPR1, TRAPPC1, PRPF31, TSLIG3B, STK24, BTBD7, SERINC1, CHD1, CCDC12, ASRGL1, MIEF2, NMT1, PAPSS1, REST, SSR1, AUP1, POLR2A, CMAS, CEP44, EXTL2, PIGH,
PLCG1, ZNF675, PARN, IARS1, RAB11FIP5, ATAD2, UBE2V2, TGFBR3, INKA2, WHR1, QARS1, GPRC5B, CDK16, ZNF16, RAN, ZNF850, ZNF266, ZNF107, SLC16A3, BMF, ENSG00000282988, POLR3F, NSUN2, RBCK1, TCF23,
STK25, TMEM107, RPRD1B, SETD7, BACE1, PAK4, ESRP2, RHOBTB2, ETV1, ZNF561, HSD3B7, RUSC2, CAPRIN1, INTS1, MRPL42, XPC, CPNE1, JCAD, DNASE1, IGF2BP3, BLTP3B, ZNF678, RFC2, TRIM4, TXLNA,
H2AZ2, SEMA3A, NRBP1, CD2BP2, DDX3Y, MACF1, CT45A7, SELENOS, APLP2, FOCAD, NUMA1, ENSG00000260272, ZNF627, STAG2, LRRC20, IGF1R, BRD1, COX11, DSP, LIFR, AHNAK2, RND1, TMEM209, RANBP6, ZNF709,
SIRT1, ATP5PD, EXT2, RBX1, JADE2, GALNT3, KIAA0232, GPD1L, MZT2A, MDH2, ANXA11, MNT, LPP, PRRC2A, EXOSC10, PCLAF, KIAA0930, DVL1, CLUH, EIF3B, SMARCC2, RAB2B, GOT2, RAB5IF, PRCP,
NHP2, ZNF550, CT45A6, SERPINE1, MFSD12, BAD, ARCN1, HELZ2, RCHY1, NR2F2, STMN1, SEPTIN2, TFDP1, ENSG00000198211, SLC25A32, NR3C1, TPD52L1, MTHFD2, PACSIN3, DPYSL2, ZCCHC2, PHB2, SMU1, MAPKAP1, NECAP1,
RBM26, CHST3, KHDRBS1, AIRIM, KIF4A, H3-3B, MARVELD2, ALDH1A3, HNRNPUL1, KMT2B, PDCD11, EPHB4, ZNF106, HACL1, GSE1, SOD2, PPP2R1B, N4BP1, RNF6, ITSN1, BNC2, LPCAT1, UBQLN1, PROSER1, MSRB3,
RAD9A, TTC5, EIF3A, CIAO1, CIZ1, SLC7A6, DHX33, NXF1, ATXN3, ADAM17, OTULIN, SF3A1, CMTR2, USP37, ARL5A, FNBP1, GTSE1, NCOA6, FADS1, PRKAB2, BACH2, CEP120, TLE3, URGCP, NCOR2,
ACTG1, SCAF4, PTBP1, C1orf174, TAF2, RTKN2, PHIP, CKAP4, OTUD3, RERE, BLOC1S6, BACE2, VMA21, ARID1A, EAPP, PEG10, MARCHF6, MICOS10, TRIM44, MRTFA, ZNF417, SDR42E1, ERGIC3, NFIC, ZSCAN2,
TTPAL, FAP, PAF1, ALS2, PAK2, CDC42BPB, TARDBP, CBX7, MIER3, SHANK3, IMPA1, GOLGA2, ZNF546, ECHDC1, TPM4, ZNF557, STIL, CACNA2D4, TRIM32, UCK1, DDX3X, ARHGDIA, TOR3A, SLC20A1, PLEK,
SPRY2, IER3, N4BP2, LIMA1, CUL7, YARS1, SDC3, CRLF1, URM1, FAM76A

Targets supported by qCLASH (1):
ATG4B
